# non-syndromic X-linked intellectual disability 107

Organism: Xenopus tropicalis
Source: Alliance of Genome Resources disease annotations
Evidence codes: IEA electronic annotation

A non-syndromic X-linked intellectual disability characterized by mild to moderate intellectual disability that has material basis in heterozygous or hemizygous mutation in CXorf56 on chromosome Xq24.

Associated genes (1):
- steep1 (STING1 ER exit protein 1): implicated via orthology, IEA based on STEEP1 (Hsa)

Identifier: DOID:0112054
Synonyms: INTELLECTUAL DISABILITY, X-LINKED 107; MRX107; XLID107; X-linked intellectual developmental disorder 107; X-linked mental retardation 107
Parent terms: is a non-syndromic X-linked intellectual disability; is a X-linked dominant disease
